Organism: Rattus norvegicus
Source: miEAA, miRTarBase mature

microRNAs (2):
rno-miR-17-5p, rno-miR-20a-5p

microRNA set: Txnip
